# ZSCAN18 (zinc finger and SCAN domain containing 18)

Organism: Homo sapiens
Source: ChEA3 tissue library, pancreas
Content: genes co-expressed with the factor in samples of this tissue

Co-expressed genes (300):
CRELD1, SLC29A4, NEURL1, ARVCF, MEIS3, AMPD2, SPTBN4, SLC26A11, P4HTM, SLC22A17, PTP4A3, RUNDC3A, STX1A, MNX1, CAMK2B, FOXA2, FGF17, PLD3, PSD, MLXIPL, TMEM8B, MAST1, CXXC5, KCNH2, KNDC1,
NLRP1, HPN, WHRN, RASA4, HDAC5, SYT5, CRMP1, APLP1, CERS4, PDZRN3, FOXP4, PHF1, DUSP8, CD99, RPH3AL, CALY, SLC25A27, RAB26, JUNB, INSM1, FAM222A, WNT4, LRPAP1, TLE2, NACAD,
CST3, CDKN1C, GCK, RHBDD2, PPFIA3, PCSK1N, NKX2-2, DEPP1, GRIK5, PBXIP1, BAIAP3, CYP27A1, CACNA1H, TAMALIN, NPM2, RASA4B, CAND2, PELI3, MAPK8IP2, RASD1, LRRC24, LRRC10B, ANKRD65, ZNF775, CACFD1,
IFFO1, KCNJ11, DUSP26, C1QL1, VEGFA, CRB3, CDK20, WFS1, ZNF516, ADAMTSL2, MAN1C1, GDAP1L1, TSPOAP1, CHST8, MAPRE3, MATCAP1, ID4, DIPK1B, UCHL1, DNAJB2, CLDN3, NYAP1, TOLLIP, SAMD11, CELF3,
IP6K2, TMEM176A, STBD1, FAM174B, PTPRN, SIL1, TLE5, REEP2, PRRT3, NDRG4, RAB24, DIP2C, SEZ6L2, TMEM37, DNALI1, CES4A, EMC10, APBB1, ATP2A3, TMPRSS6, SYT7, TERF2IP, NR0B1, YIPF2, ATP6V0E2,
H1-10, SMARCD3, MAPK8IP1, ACTL6B, NAXD, CABP7, GRM4, CFC1, MCRIP1, GPSM1, NAPA, P3H3, ARSA, PRMT2, EGFL7, TOM1, TMEM74B, GIPR, NARF, SHC2, BRSK1, RGS11, INS-IGF2, TMEM59, SSR4,
PTPRN2, SLC8A2, PAX6, ZNF395, IRX2, KCNK12, ARF5, RAP1GAP2, BOC, MAP1LC3A, JPH3, USP20, CR392000.1, STARD10, KLHDC2, ALPK3, GCGR, VWA5B2, INSYN1, PLPPR2, TMEM9, C2CD4B, ZFTA, SCN1B, TMEM59L,
NISCH, NDN, INS, CDH22, RAB11B, ABCA5, SSBP4, ZFAND2B, CADM1, ZNF821, SARM1, RUFY3, TMEM25, FAM219B, PPP1R3F, MAP6, WSB1, KDM6B, CPT1C, HS6ST1, OLFM2, CAMKK1, PDX1, PLPP5, CBFA2T2,
STX16-NPEPL1, KIF19, KCNK3, UBE2QL1, MBD1, SPINT2, RALGDS, FGFR1, AKAP8L, NRSN2, SEZ6L, P2RX4, SMPD1, C14orf132, PLEKHM2, CDK9, DISP3, CELF6, REM2, EPOR, DTX3, CRY2, TMEM176B, MAGED4B, RP11-476I15.6,
TPGS1, BEX1, CXXC4, GRAMD4, SSBP3, PKIG, FBLL1, ISL1, RBP1, SYNE4, DLGAP4, TMEM198, ICA1, ITM2C, ATP6V0B, RBM5, UNC5CL, KIF1A, TPPP3, MXRA7, HSD11B1L, CFAP410, PHF2, CPNE9, EFS,
B3GNT8, GADD45G, CLK1, GPR142, CNP, FAM131C, ZER1, PEMT, AC007325.4, MCF2L, SNRPN, MTCL3, ZNF853, SST, PDLIM4, JUND, ARHGEF10L, RSRP1, MSI1, QPCT, WASH5P, RAB11FIP3, NECAB2, MYEF2, CEBPD,
PHLDB3, DPH1, SDK2, RAP1GAP, CDKN1A, EFCC1, NKX6-1, ZMIZ1, ADGRA1, GADD45B, ZBTB4, RP11-382A20.3, PPP1R1A, MARCKS, IQSEC1, PIAS4, SELENOW, TMEM63C, GSN, EBF4, NRXN3, AC010980.2, ENO2, RASA4CP, TMEM179
